# mitochondrial DNA depletion syndrome 16B

Organism: Mus musculus
Source: Alliance of Genome Resources disease annotations
Evidence codes: IEA electronic annotation

A mitochondrial DNA depletion syndrome characterized by childhood onset of progressive neuroophthalmic manifestation including optic atrophy, mixed polyneuropathy, spinal and cerebellar ataxia and generalized chorea that has material basis in homozygous mutation in the POLG2 gene on chromosome 17q23.

Associated genes (1):
- Polg2 (polymerase (DNA directed), gamma 2, accessory subunit): implicated via orthology, IEA based on POLG2 (Hsa)

Identifier: DOID:0070447
Synonyms: MITOCHONDRIAL DNA DEPLETION SYNDROME 16B (NEUROOPHTHALMIC TYPE); MTDPS16B
Parent terms: is a autosomal recessive disease; is a mitochondrial DNA depletion syndrome; is a choreatic disease; is a polyneuropathy; is a optic atrophy; is a Spinocerebellar Ataxias
